Organism: Homo sapiens
Source: ChEA3 tissue library, adipose
Content: genes co-expressed with the factor in samples of this tissue

Co-expressed genes (300):
DNAAF6, RP11-119H12.3, MTND2P11, FAM204BP, RP11-331H13.1, CYP2C44, RP11-332L8.1, CTC-512J14.5, SAR1AP3, RNF11P2, PABPC1P1, KCNA6, CALM2P4, DPPA3, AC115115.4, RP11-88H1.1, SINHCAFP1, DUX4L32, RP11-123C21.1, SETP11, RP11-210K20.6, SFR1P1, RP11-71C5.2, COX6B1P3, PWWP2AP1,
CTA-85E5.7, RP1-164L12.1, RP11-618I10.4, RP11-701P16.3, RP11-231N9.1, RP11-25J3.2, RANP3, RPS10P18, CTA-313A17.5, RP11-345I18.4, RPS7P7, EGLN1P1, UGT1A2P, RP11-712L6.8, HSPE1P27, USP9YP4, RP11-712B9.6, RP5-1073F15.1, NDUFB9P1, MTCYBP17, RP11-632K20.8, ADAM5, KLF17, BNIP3P27, RP11-471L13.3,
RP11-277I20.2, CTD-2623H2.7, UNGP1, TIMM9P2, USP17L4, OR2R1P, GSTT4, AC006946.12, RPL21P41, AC007327.6, RP11-49E18.1, RPL23AP90, CCDC60, AL132640.1, MRPL49P2, SLC25A15P4, RP11-317F20.2, ARMC3, KYNUP2, RPL23AP55, MARK2P5, OR52D1, OR52P1, LRRC10, RP11-99A14.1,
RP11-511H9.3, FBXW10, PRDX2P1, RP11-101O6.2, NEK2P2, RP11-1110J8.1, JTBP1, GS1-165B14.2, RPL36AP33, PNPLA1, MORN5, CLUHP4, RP11-129B9.1, HMGB3P18, AP000687.1, ZNF157, RP11-527L4.9, RP11-177A2.5, RP11-115P21.1, IGBP1P1, ERN2, SNRPGP9, IFNK, CA15P2, RP11-182J1.11,
LEMD1, HMGN1P36, RP11-296I10.5, TP53AIP1, RP11-472I20.6, TSPYL6, GAPDHP45, RP11-239C9.1, BNIP3P11, CTC-398G3.1, PSMA2P1, LIX1, SEZ6, RP11-29H23.6, COX6CP10, RP11-332O19.2, PAPOLB, HSPE1P13, RPL13P, BNIP3P25, OACYLP, ASNSP6, PCDHA14, GLULP4, GOLGA2,
SALL4P7, AC104058.1, DUX4L46, TPT1P5, RP11-1267H10.2, RP11-613F22.6, FABP5P2, FTH1P24, ATP5MC2P3, RP5-1092L12.2, MTND5P26, CHRNA10, AGGF1P1, RP11-3M1.3, MTND5P25, MTCO1P15, C1orf167, RFKP1, RPL32P34, H3P16, RP11-792A8.1, RP11-79L9.2, AC026248.1, RP11-309P22.1, RP11-75A9.3,
OVCH2, AL772307.1, RP1-274L7.4, CHRNA2, FAM81B, CCNB1IP1P3, RP1-228P16.7, RP11-146D12.6, RP11-327I22.3, RP11-115C21.4, ZNF970P, SPATA46, LRRC46, RP11-1109M24.14, AC107081.1, RP4-799G3.2, ARPC3P1, RP11-430H12.2, FTH1P25, RNPS1P1, HMGB1P10, NAP1L6P, RP11-460N20.4, PDCD6IPP2, ZNF723,
GRAMD4P7, IFNW1, RP11-73E6.2, RPL21P135, RP11-244E17.1, RP11-62H7.3, RP11-548K12.2, ZIM3, RP11-532L16.1, RPL29P25, COX5BP2, RP11-265D19.6, RP11-305E17.4, NOS2P3, POU5F1P5, RP11-511B23.4, EPS15P1, RP11-355O1.7, CD300LD, ARL5C, SULT1C5P, HSPA8P19, HOATZ, HNRNPA1P15, RP13-582O9.6,
RP11-673D15.8, HAUS1P1, CTD-2033D24.2, RP1-128O3.5, ACOXL, RP1-190J20.2, FAM27D1, RNF138P1, RP4-633I8.3, GVQW1, ATP5MGL, AC003080.4, AL049794.1, AC010522.1, MTCO2P11, H2AB1, WDR97, RP11-829H16.5, OSTCP8, SPMIP5, EFCAB8, RP11-455G16.1, RP11-476C8.2, BLACE, RP11-529J17.1,
CEP295NL, RP1-315G1.1, RP11-383J24.2, HAO2, AL596220.1, ZNF90P3, PUDPP2, GLB1L3, B3GNT6, RP11-2A1.1, COX7B2, CTD-2206N4.4, RP11-758I14.2, RP11-24B13.2, RP11-262H14.5, SLC30A3, RP11-90O23.1, BCL2L14, RPL5P34, FLJ42102, RP11-337A23.5, PPIAL4E, SPINT3, AC007790.4, AC069542.1,
AC008072.1, PLEKHD1, BNIP3P28, RPS12P20, CTD-2114J12.1, MGAT4EP, SLC36A3, RBM17P3, AC004813.1, HMGB1P23, FAM221B, RPL12P5, CHCHD4P3, KRT8P36, AC002400.1, TRIM73, KIAA2012, ZNF660, RP11-330C7.3, IDO2, AC087163.2, FREM3, AC016712.1, RP11-131M6.3, TUBB4BP3,
CASP16P, TPT1P10, RPL36AP41, RP11-214J9.1, RP11-2I17.1, ATP8A2P3, C2orf81, RPS12P5, STX19, KHDC1, RP11-91P24.1, RNFT2, RP4-614C10.3, OR7D2, MYOM3, MTND1P3, CPN2, TRHR, RP5-1047A19.6, IARS2P1, KRT18P62, POLR2KP1, KRT42P, RPL3P1, RPL13P4

Transcription factor: FOXI3 (forkhead box I3)
